Organism: Sus scrofa
Source: Gene Ontology annotations
Aspect: molecular function
Evidence codes: IEA electronic annotation

Genes annotated directly (3):
- RNASE2: enables, IEA
- P15466: enables, IEA
- RNASE1: enables, IEA

GO term: ribonuclease A activity
Catalysis of the endonucleolytic cleavage of RNA to 3'-phosphomononucleotides and 3'-phosphooligonucleotides ending in C-P or U-P with 2',3'-cyclic phosphate intermediates.
Identifier: GO:0004522
Synonyms: alkaline ribonuclease activity; ceratitis capitata alkaline ribonuclease activity; ribonucleate 3'-pyrimidino-oligonucleotidohydrolase activity; ribonucleic phosphatase activity
Parent terms: is a RNA endonuclease activity; is a phosphorus-oxygen lyase activity
